# hereditary spastic paraplegia 15

Organism: Drosophila melanogaster
Source: Alliance of Genome Resources disease annotations
Evidence codes: IEA electronic annotation

A hereditary spastic paraplegia that has material basis in mutation in the ZFYVE26 gene on chromosome 14q24.1.

Associated genes (1):
- Sptz (Spastizin): implicated, CEA (P{GD11595}unspecified) PMID:36029068 | implicated via orthology, IEA based on ZFYVE26 (Hsa), Zfyve26 (Mmu), zfyve26 (Dre)

Identifier: DOID:0110768
Synonyms: autosomal recessive spastic paraplegia 15; autosomal recessive spastic paraplegia type 15; hereditary spastic paraparesis type 15; Kjellin syndrome; recessive spastic paraplegia with retinal degeneration; spastic paraplegia 15
Parent terms: is a autosomal recessive disease; is a hereditary spastic paraplegia; is a retinal degeneration
